Organism: Xenopus tropicalis
Source: Alliance of Genome Resources disease annotations
Evidence codes: IEA electronic annotation

Associated genes (5):
- mre11 (MRE11 homolog, double strand break repair nuclease): implicated via orthology, IEA based on MRE11 (Sce)
- snai1 (snail family zinc finger 1): implicated via orthology, IEA based on Snai1 (Mmu)
- srsf6 (serine/arginine-rich splicing factor 6): marker via orthology, IEA based on SRSF6 (Hsa)
- crkl (v-crk avian sarcoma virus CT10 oncogene homolog-like): marker via orthology, IEA based on CRKL (Hsa)
- anxa7 (annexin A7): marker via orthology, IEA based on ANXA7 (Hsa)

Further genes annotated to more specific terms (64):
- tp53 (tumor protein p53)
- brca2 (BRCA2, DNA repair associated)
- knstrn (kinetochore localized astrin (SPAG5) binding protein)
- bap1 (BRCA1 associated deubiquitinase 1)
- cd40 (CD40 molecule, TNF receptor superfamily member 5)
- rpe65 (retinal pigment epithelium-specific protein 65kDa)
- LOC108644478 (NACHT, LRR and PYD domains-containing protein 14)
- ddx5 (DEAD-box helicase 5)
- mmp2 (matrix metallopeptidase 2)
- arhgap44 (Rho GTPase activating protein 44)
- shh (sonic hedgehog)
- ctla4 (cytotoxic T-lymphocyte associated protein 4)
- braf (B-Raf proto-oncogene, serine/threonine kinase)
- xrcc6 (X-ray repair complementing defective repair in Chinese hamster cells 6)
- pdcd4 (programmed cell death 4)
- agt (angiotensinogen)
- sufu (SUFU negative regulator of hedgehog signaling)
- rasa1 (RAS p21 protein activator (GTPase activating protein) 1)
- stk11 (serine/threonine kinase 11)
- crnkl1 (crooked neck pre-mRNA splicing factor 1)
- LOC100494903 (intercellular adhesion molecule 5)
- tgfbr1 (transforming growth factor beta receptor I)
- ogg1 (8-oxoguanine DNA glycosylase)
- stat3 (signal transducer and activator of transcription 3 gene 1)
- fgfr3 (fibroblast growth factor receptor 3 (achondroplasia, thanatophoric dwarfism))
- tert (telomerase reverse transcriptase)
- cdkn2b (cyclin-dependent kinase inhibitor 2B)
- pot1 (protection of telomeres 1)
- nlrp12 (NACHT, LRR and PYD domains-containing protein 12)
- gstm1 (glutathione S-transferase mu 1)
- spa17 (sperm autoantigenic protein 17)
- LOC100494743 (intercellular adhesion molecule 5)
- mc1r (melanocortin 1 receptor)
- smo (smoothened, frizzled class receptor)
- aff4 (AF4/FMR2 family member 4)
- tyr (tyrosinase)
- mitf (melanocyte inducing transcription factor)
- vdr (vitamin D receptor)
- xrcc3 (X-ray repair complementing defective repair in Chinese hamster cells 3)
- ptch1 (patched 1)
- mmp9.2 (matrix metallopeptidase 9 gene 2)
- grm1 (glutamate receptor, metabotropic 1)
- LOC100486737 (NACHT, LRR and PYD domains-containing protein 4)
- cd68 (CD68 molecule)
- ddr1 (discoidin domain receptor tyrosine kinase 1)
- fyn (FYN proto-oncogene, Src family tyrosine kinase)
- LOC100491706 (NACHT, LRR and PYD domains-containing protein 14)
- LOC100493406 (NACHT, LRR and PYD domains-containing protein 12)
- pik3ca (phosphatidylinositol-4,5-bisphosphate 3-kinase catalytic subunit alpha)
- gli1 (GLI family zinc finger 1)
- gstt1 (glutathione S-transferase theta 1)
- ptch2 (patched 2)
- eml2 (EMAP like 2)
- mmp1 (matrix metallopeptidase 1)
- stat3.2 (signal transducer and activator of transcription 3, gene 2)
- cdk4 (cyclin-dependent kinase 4)
- fanca (FA complementation group A)
- chaf1b (chromatin assembly factor 1 subunit B)
- xrcc5 (X-ray repair complementing defective repair in Chinese hamster cells 5)
- fancd2 (FA complementation group D2)
- oca2 (oculocutaneous albinism II)
- ctcf (CCCTC-binding factor)
- hif1a (hypoxia inducible factor 1 subunit alpha)
- ret (ret proto-oncogene)

Disease: skin cancer
An integumentary system cancer located in the skin that is the uncontrolled growth of abnormal skin cells.
Identifier: DOID:4159
Synonyms: cancer of skin; cancer of the skin; CA - skin cancer; malignant neoplasm of skin; melanoma and non-melanoma skin cancer; skin cancers
Parent terms: is a integumentary system cancer; is a Skin Neoplasms
Child terms with annotated genes: skin carcinoma (31); skin melanoma (36)
